Compound: PYRILAMINE
Species: Homo sapiens
Database: DGIdb

Targets (7):
- CYP1A2 (cytochrome P450 family 1 subfamily A member 2): DTC
- CYP2C19 (cytochrome P450 family 2 subfamily C member 19): DTC
- CYP2C9 (cytochrome P450 family 2 subfamily C member 9): DTC
- CYP2D6 (cytochrome P450 family 2 subfamily D member 6 (gene/pseudogene)): DTC
- CYP3A4 (cytochrome P450 family 3 subfamily A member 4): DTC
- HRH1 (histamine receptor H1): inhibitor; DTC, GuideToPharmacology, TTD
- KCNH2 (potassium voltage-gated channel subfamily H member 2): DTC, PharmGKB
